Organism: Mus musculus
Source: miEAA, miRWalk GO mature

microRNAs (14):
- mmu-let-7b-5p
- mmu-miR-136-5p
- mmu-miR-149-5p
- mmu-miR-19b-3p
- mmu-miR-223-3p
- mmu-miR-26a-5p
- mmu-miR-301b-3p
- mmu-miR-30e-5p
- mmu-miR-324-3p
- mmu-miR-340-5p
- mmu-miR-362-5p
- mmu-miR-425-5p
- mmu-miR-7b-5p
- mmu-miR-9-5p

microRNA set: GO0051966 regulation of synaptic transmission glutamatergic
